lipid antigen binding
Drosophila melanogaster, Gene Ontology annotations

Binding to a lipid antigen.

Identifier: GO:0030882
Parent terms: is a antigen binding; is a lipid binding
Aspect: molecular function
Evidence codes: IDA direct assay

Genes annotated directly (3):
- Npc2a (Niemann-Pick type C-2a): enables, IDA PMID:22580186
- Npc2e (Niemann-Pick type C-2e): enables, IDA PMID:22580186
- Npc2h (Niemann-Pick type C-2h): enables, IDA PMID:22580186
